Gene set: HP_RECURRENT_PATELLAR_DISLOCATION
Species: Homo sapiens
Database: MSigDB 2026.2.Hs, Human Phenotype Ontology
Description: Recurrent patellar dislocation. Patellar dislocation occurring repeated times. [https://orcid.org/0000-0002-0736-9199]
Exact source: HP:0005001

Members (9):
- PIEZO2 (piezo type mechanosensitive ion channel component 2)
- RYR1 (ryanodine receptor 1)
- KDM6B (lysine demethylase 6B)
- PRKACB (protein kinase cAMP-activated catalytic subunit beta)
- AEBP1 (AE binding protein 1)
- BPNT2 (3'(2'), 5'-bisphosphate nucleotidase 2)
- SCARF2 (scavenger receptor class F member 2)
- MAB21L2 (mab-21 like 2)
- AHDC1 (AT-hook DNA binding motif containing 1)
